Organism: Homo sapiens
Source: Harmonizome dataset Klijn et al., Nat. Biotechnol., 2015 Cell Line Gene Expression Profiles
Set type: cell line
Association: gene-cell line associations by differential expression of gene across cell lines
Measurement: gene expression by RNA-seq

High expression (597):
TMEM14B, HMGCS1, ZNF622, TRIO, MICA, PRPS1, NUDT13, DMAC1, CYLD, CNN1, SLC35E4, BOLA2, RIC8A, TMEM14C, HMGCR, ACAT2, NMT2, EIF6, NSDHL, MED10, EBP, CRADD, HAUS6, LOC100129518, TSR3,
ABHD5, KCTD5, CEP250, PALM2AKAP2, KLC3, ACSL4, ARHGAP17, GPN1, MVD, CORO1C, PINK1, MYOM1, ACTR3C, CDC37L1, PKIG, RANGAP1, LSS, DAXX, NELFE, TNIP2, CD2BP2, WDR45, LRRC61, HCCS, MRPS16,
EXOC3-AS1, MVK, MT1E, MOK, WDR46, CCDC85B, ITGB1BP1, ATG14, ABLIM3, SLC31A2, HSPA1B, TTC33, RING1, SMS, GJC1, NRBP1, RRAGA, PEX6, TMEM231, PUM3, DPM2, CCT5, DNAJB5, TFE3, C11orf68,
TUBB2A, TARS1, CENATAC, SCAND1, SERPINB6, RCL1, ARMH3, ACOT9, PEA15, GLIS3, ZNF114, SYNJ2, CYP51A1-AS1, CLTA, OXSR1, RPUSD1, ANXA7, JCAD, EEA1, GNB5, HIP1R, RPL37, ELF4, MTCH1, PRR11,
MSANTD3, DYSF, ALOXE3, COMMD5, MSRB1, SERPINE1, CHMP1A, CHMP5, PRXL2C, PFDN6, LOC389831, SMYD3, CDCP1, DAPK1, EXOC3, RANBP6, DOK1, ZNF699, TRIP13, MRPL28, ICE1, WBP2, DNAH6, SKIC2, ATPSCKMT,
SEMA7A, CTNNAL1, ZNF404, MMAB, RAB31, PRICKLE3, CRISPLD2, TSC22D2, DNAJC25-GNG10, BAD, ARFGAP3, VCL, YY2, NDRG4, MAPKAP1, MT1F, UBAC1, WDR70, SNTA1, ECD, PLIN2, AOX1, CKS2, DDX47, CLIC1,
PRPF4, UGCG, CPPED1, CD274, LAT, BRD9, TIMP2, COMMD7, AKAP12, PELI3, PACSIN2, CHCHD1, ELK1, KIFC3, SNX33, FPGS, MOSPD1, ANKRD10, DHCR24, SNAPC1, PROSER2, EPB41L2, EXOSC3, ERCC2, NEU1,
PAOX, REPS2, TCEAL1, RIPOR1, RB1CC1, HMOX2, SH2D5, ACSS2, LHFPL2, POTEF, MIIP, NUP155, AMPD2, SLC39A13, OTULIN, TRAFD1, ITGAX, IL32, FKBP15, SH3BP5, AK3, PPP1R18, PGM5P2, VAC14, MICAL2,
NUBP1, TRPM2, PROCR, MAP4, NTMT1, DUSP1, TOR1B, NDUFS6, NCF2, PKD1L2, HSPB1, SELENOM, NPR1, LOC100289092, LOC100268168, UCK1, WDR13, GFPT2, OTUD5, PRECSIT, HMGN4, PLCB4, TRABD, UBL7, PPP2R5D,
GOSR2, NAGS, MIR3656, C5orf34, TOMM5, WFDC3, DNAJA1, KYAT1, GLIPR2, LARP6, NAIF1, HABP4, TANGO6, MRPS30, GNG10, ITGB1, PSMG4, MRPL36, COG8, LMCD1, LRRC8E, MAOA, TBC1D22B, PLCE1, VARS1,
MTMR12, TNFRSF12A, LRRC20, BBS10, DST, NUDC, LOC100505942, FNBP1, MEA1, CYTOR, MATN2, URGCP-MRPS24, CYP51A1, PIM3, SH3KBP1, RCN3, IDI2-AS1, FTSJ1, TM4SF19, JPT2, NEURL1, XIAP, NT5C3B, ARMH4, TUBB6,
PMAIP1, CSTF2, RN7SL2, CDK9, APEX2, ALDH1B1, SLC12A8, MICB, FZD2, SCRN2, RAB35, IQGAP3, MAPK8, POMGNT2, ZNF702P, MRPS24, DAGLB, TINAGL1, CYTH3, GNL3L, TMEM256, MOB2, FDPS, GSPT2, ZNF205,
RAI14, MRPL14, LINC02901, GPKOW, ARHGEF18, ZC3H7B, LOC100506639, DNAH5, NTAN1, AMDHD2, UQCC1, CCHCR1, TMEM132A, TUBB2B, RBBP7, AQP11, FHAD1, PLIN3, ZFR, MED31, KIF3B, FAM171A1, SEC24C, MORF4L2, SQLE,
TENT5B, TM4SF19-DYNLT2B, PJA1, HGS, SPRYD3, SUV39H1, DROSHA, GOLGA1, RUSC1-AS1, ARL4D, PLEKHA3, NPC1, COL6A2, MYBPC3, SPOCD1, CDK7, CMTR1, DAP, EIF2AK4, TOMM6, MRPL33, PPP1R35, PRIM2, MROH1, FGD5-AS1,
TMPRSS5, NABP1, TRADD, ELK3, GCNT2, ZNF23, AATF, FUT8-AS1, CNN3, IPPK, EDEM2, LSM10, BMERB1, ZNF578, FYCO1, ELOVL6, BORCS6, CHST7, FDFT1, NME7, NSUN2, EHD4, SMARCA2, RSPH9, RAB9A,
CORO6, MSANTD3-TMEFF1, FEN1, MGC16275, OPTN, IL11, ECI2, PLPP6, DHX37, C6orf89, BEND7, CPLANE1, YKT6, DHRS2, SNX3, SRF, TRDMT1, HSP90AB1, GALK1, RXRB, DGKD, PGAM1, STARD3, PLEKHM2, TRAF1,
NSUN5, ATP8B1, MARCHF3, ANKRD13A, GORASP1, BTN2A2, KALRN, DAPK3, IDI1, PLEKHO1, KDM4C, LPIN1, UBE2Z, UXT-AS1, GPR176, NHS, RUNX2, IER5, APTX, CATSPERG, LONP2, CLEC16A, ROMO1, ATG2A, FAM220A,
COMMD10, DEF8, RPL35, RAD1, ITGA7, FLOT1, SMAD3, PHF20, LOC554206, CAVIN1, DVL1, FUT8, EPG5, TSSC4, SMU1, POLA1, RRP7A, TEKT4P2, FBXL18, MXRA8, SPHK1, PAIP1, DCTN3, UBQLN2, RUSC2,
NOSIP, TAB3, STAC2, ACO1, TSR2, KIFC1, DUSP18, TRAPPC4, PTGES2, MTFR2, SMUG1, ZBTB12, CCNY, ABCA1, PDCD6, GNE, CAP1, CTU1, PPIL1, BRIX1, MITF, ABCA15P, PARP12, CLPTM1L, INO80C,
CUL4B, CEMP1, DOCK9, SPOCK1, ANKRD10-IT1, CREB3L1, UXT, PPP1R26, ERGIC1, MRPS18B, CIAO2B, LZTFL1, PCYT2, TPM4, HSF2BP, KIF3C, PROSER2-AS1, VAMP7, GTPBP2, ARTN, ITPR3, MPP1, CHMP6, NORAD, SNRPC,
HMGXB3, NPB, RPL13AP20, STARD3NL, STEAP3, TERT, PIP5KL1, LGALS1, PAPLN, PTPRB, UBE2F, CEP72, POLR2F, RPL26L1, ZNF850, NRP2, GNPTAB, PLGRKT, MB21D2, CENPI, RIMOC1, HPRT1, STOML2, OCLN, CUTA,
NMRAL1, BHLHE40, NELFB, CRYZ, CGNL1, PMP22, LIMA1, DNAJC9, SLC17A7, TNFAIP1, KNSTRN, MAP3K14, STARD4, NQO2, KRABD4, MID1, OLFML2A, BCKDK, MAP3K7CL, CFL1, PKN3, PDCD2, PTPMT1, DRG1, FLNC,
TRIM39-RPP21, VAC14-AS1, SNF8, MSL3, FBXL2, COL7A1, HTR7P1, PKM, TUFM, EPHB2, SOWAHD, LOC100506746, UHRF2, RAPGEF1, CNPPD1, EMILIN2, SHPK, LOC283887, RIN3, CD68, TCHP, MATCAP2, EFL1, MCAM, NUDCD3,
SLC38A7, DHX16, CREB3, FN3KRP, TRIM6, DNAJB1, SNAI3-AS1, HLA-F-AS1, ASB6, KIF1C, IFT74, HEG1, JMJD6, INSIG1, ARRDC1-AS1, TRAF7, WRNIP1, PAWR, CSPG4, MRPS10, GLIPR1, RPP40

Low expression (777):
AP1G1 CIZ1 CRKL HMGXB4 MT-TA MPPE1 XPNPEP3 ATXN10 EIF4ENIF1 RTL10 SLC25A17 THAP7 LOC339666 ATP13A2 PI4KA GCLC PRR14L KLHL22 ZMYND12 NUP50 TTYH1 GGA2 GGPS1 SIRAL2 PCOTH
TFIP11 BMS1P20 H2AC7 ACTA1 MT-TS1 PHLDB3 MPHOSPH10 MT-TM MT-TC LOC100130950 MT-TY HPS4 EIF4EBP2 SMARCB1 TNRC6B PER2 TMEM143 KCNE2 KCNJ13 CASS4 IVNS1ABP MT-TK MT-TI SLC10A5 UBE2L3
IFNGR2 H2BC8 ACTMAP FYRD1 TLR9 MT-TQ CNOT4 ANGPTL4 SDHAP3 NFRKB H3C4 RNU2-1 SCAF4 ACAD8 IL17RE KANK3 SAMM50 TNFSF4 PPIL2 PRMT2IP SENP2 OXA1L EP300 PRDM10 MT-ND4L
ZC3H4 TERF1 ZNF211 ADNP SNORA31 CNOT3 HNRNPUL2-BSCL2 EI24 RMND5B DEPDC5 FOXRED2 XPO4 SNORD98 SNORD103B TPCN2 MCAT SAP18 BMP8A RNU2-2 PHOX2A MIPEPP3 LUC7L2 TIA1 RSPO1 PLD6
ZC3H11A MFSD8 SCIMP PPIG SLC60A1 ANKRD40 RBX1 PRG4 MT-TW SLC25A45 PCF11 SLC4A5 ADAM1A SRP54 SPRY1 ZNF202 MT-ATP6 ASPSCR1 SRRM1 ALG1L2 LOC100129924 ST13 LOC100129148 TMEM45B H3-3A
AOX2P ARRB2 FBXO11 ZNF565 ZFP69B SRRD MGC27345 TRAPPC6B GNRHR2 SERPINE3 ZNF425 IFT88 LOC401127 GNB1L PTENP1 HNRNPUL2 SSPOP MNS1 STT3A ZNF146 YWHAH RCOR3 CHEK1 SACM1L THUMPD2
FNDC3A FAM217B FBXO7 ALG3 ZBTB44 NDUFS2 SMARCA5 TTC28-AS1 LOC100130705 HIC2 GP1BA ITPK1 MMRN2 PRPF38B WAS DDX17 YTHDF1 PTP4A3 RPUSD4 CPT1B ZNF678 FAM222B ZFYVE28 ACYP2 MT-ATP8
ODR4 GMCL1 SCYL3 HDHD5 ZNRD2-DT ZNF74 GNG3 FAM3A PATZ1 SLC24A1 B4GALT3 MYPOP SIRAL1 MT-TG THAP7-AS1 ZFP36L2 GPATCH1 ZNF783 BSN MAPK1 MIR573 PPP2R3C STIM2 ANP32AP1 NT5C1B
CCDC106 ITGA10 DRC8 HNRNPU CRTC1 MIR4461 UBOX5-AS1 DNAJB7 NF1 HMGN5 MIR1279 LOC284009 VPS26B MICU2 LOC653712 SMG1P7 MT-TT PLIN4 NELFCD SNORA75 PITPNB EXOC8 LOC100505870 VMO1 PI4KAP1
MATN1-AS1 LINC00539 ANKRD17 C14orf93 DCPS RSRC1 TNFRSF13C MAP3K5 TIRAP BSCL2 MIR186 SAFB VAPB MT-TD RARA MT-TE LOC401052 PJVK PIGX SNORA60 SH3YL1 SWSAP1 ZBED3-AS1 MT-TR NLGN3
RHBDD3 RAB3GAP2 U2AF1L4 MIR4754 KBTBD7 LRP5L PUS3 PPP4R3A RGS16 SLC26A5 EMSY MT-TN DESI2 MSL2 LOC728613 EPN2 SLC3A1 LOC100652999 SDR39U1 CSTF2T ZFP36 VRK3 HGD ZNF581 USP21
NSUN4 ZNF92 TOP1 CD320 NCAPD3 KBTBD6 PRR12 BNIPL MT-TH BLCAP ZNF776 GTF3C2 EEF1AKMT1 PRDM10-DT SREK1 PRORP NRG4 ABCG5 LOC100505716 N4BP2 SENP5 MGME1 STK24 LIMD1-AS1 COX20
PLCXD1 SLC2A11 GAA PEX13 BZW2 SPRTN NCBP2 CABLES2 FAM133B MYO1G LOC90784 ZNF467 MT-ND6 MT-CO2 MAFG-AS1 MATN1 SPARCL1 DRAM2 ATF7 RPS15AP10 ECH1 NVL ANGEL2 TNFSF13B LINC01547
TREX2 RBM25 CIRBP LOC220729 PLCH2 GPX2 MYNN DLEU1 XRCC1 FAM20A MLH3 SNAP29 ARID4B TMEM41A TP53I3 GANC PRCC SNORD14C WDR26 SHISAL2B ZNF526 ZNF814 CRIPAK ZC3HAV1L TOMM20L
MT-TF RAPGEF3 AVIL ZNF398 SMG7 DKFZP586I1420 SAXO4 MT-ND5 TAF4 LMF1 PTP4A1 RANBP1 MSL1 RFX7 ATG4D DYRK1A TECR HELZ RBAK ZNF714 FAM184B CBR4 ZNF805 SNORA71E GPR179
NDUFA3 C12orf57 RAB11B-AS1 FIZ1 EPRS1 MARS2 IMMT KLHL12 CEP350 MEPCE MRPL57 ITGB8 SNORA26 PYCR2 STK35 ZNG1E LINC00641 LOC100507557 SAFB2 PRKAR1B KAT6B ZNF552 RFTN2 SRSF6 FOXO1
PRSS27 MARK2 CA14 YPEL1 LAMB2P1 MBTD1 SEMA3A SULT1A2 ABCC5 HPDL PIPOX SEMA4A SNHG11 LINC00987 PSMA3-AS1 USPL1 SPRED2 SLC16A4 TMEM192 GFI1 ZMYND15 IGIP SDE2 USP6 LOC100129534
KLLN CBX4 APLP2 DENND11 RBM34 MTHFD2 ZNF574 MIR1244-2 PGBD2 SNORD14E TET3 YY1AP1 RC3H1 LRRC37A2 RBM8A ALDH3A2 TMEM238 MSANTD2 PRR5 FBXW7 AMY2B PGAP2 CACFD1 GATAD2B ZMAT3
LOC100507373 CATSPERD ENKUR BCOR SLC16A1 KLB EGR2 LOC100506114 FAM86C2P CDHR2 MT-TL1 CHEK2 PREPL ATAD2B MARCKSL1 SLC26A11 SGSH MIER2 MCM9 ZNF564 TAF5L RAB25 PNN C5 LOC100506472
PIK3C2B VN1R1 RBBP6 PRDM15 SRPRA CHD8 KAT14 ZMYM2 MIPEP KCNMB3 SMG7-AS1 DARS2 HDAC4 ZNF773 UBOX5 BST1 TOB1 CASD1 LOC100130157 ERCC5 TTC13 UCHL5 MT-TP PCBP1-AS1 ACRV1
PCOLCE-AS1 TMEM151A KRI1 MAP4K1 APOBEC2 BCL9 LOC100506248 NAPB PROSER1 ZCWPW1 SRP9 TMEM116 CARF RNF146 STAG3 LRTM3 RSRC2 PDE8B LOC100652897 CDNF ZBTB1 TTC3 LINC00482 ACOT13 PPP5D1P
RWDD2B SLC13A4 REEP4 PARL RN7SK LSM14A GAS5-AS1 RBM4B GCSHP3 SUSD6 SLC10A7 CLIP3 RABGGTA LOC100131691 KCNQ1 THSD1P1 EPS8L1 EDEM3 GUSBP11 MIR3620 KDM2A PTOV1-AS1 TMEM63A MAP2K6 SNORD57
NUP133 SNORD103A CPLX1 RPRD2 ZMYM5 SFI1 ACAP2 SLX1A ZBTB11 YDJC HES1 PPP5C CBX8 CNTRL TARBP1 CMBL METTL25 TMTC4 POLR1F EIF4A2 KLHL42 MMAA BRD4 ADSS1 GPATCH2
REC8 DNAJB11 KCTD15 ANP32A-IT1 TCEA2 SF3B1 TMEM218 POGK ZNF780A MIA2 FLJ44635 STRN3 PPP1R27 GTF3C2-AS1 GEMIN7 SOX4 NEK7 ZFHX2 E2F2 MBD6 CAMK2D GUF1 LMBRD1 SHOX2 RAB3A
MED26 UBA5 ZC3H8 SRSF11 NODAL PYGM MIR548D1 BIVM-ERCC5 CASP2 PHIP LGALSL ZNF507 COP1 MIR641 CFAP126 APEX1 GPR180 TBL1XR1 MYL5 PAPOLG C1orf74 PPP3R1 NPIPB3 ZNF17 JAG1
SLIT1 IDE ARV1 VPS54 UACA TRIM13 NCOA5 MIR4761 DDRGK1 DNAH1 SLC34A3 NPL RBM15 ACADM KLHL20 FOS YLPM1 MYCBP2 DYNLT2B SLC20A2 ROCK1P1 XPR1 TNFRSF10C LENG9 CSTF1
FBXO24 MAN1B1-DT KLHDC10 BCKDHB REV1 ETAA1 EPC2 TOLLIP-DT GCNT7 CLPTM1 MBD5 BPTF FANCL TAF3 MBD4 PDE7A OCIAD1 FH ACOX2 WDR53 PDP2 RSPH4A ZNF414 SLX4IP PAN3
ZNF652 FOXRED1 ADAMTS13 SLC25A41 USP25 GPD1 ZCCHC3 SBK1 PKD1L3 D2HGDH LOC100505991 ARID4A ARHGAP32 ATXN7L3B YBEY FRRS1 METTL8 IWS1 NR1I3 DVL3 DICER1 KMT5C SNORA81 RAD23A NXF1
PLCD4 PFKFB1 CIDEB AP5M1 ARID3C NPIPB11 ATXN7L2 CCNT2 DENND6B RPN2 RCHY1 LOC100289495 FBXL3 ZNF497 ABCA12 GFPT1 PGLS TPR TYW5 RTCB API5 SCAF8 SPHAR MIR1248 SNORD12C
PLEKHA1 DNMT3A TNNC1 ERGIC3 UBE2K GPI GRHL3 PDCL3P4 ACVR2A TOR1AIP1 RFX1 AMDHD1 SLC48A1 AP4S1 NAPA-AS1 RTKN NAA30 RINL CASTOR3P CPAP SLC23A1 FUZ TMCO1 PRR5-ARHGAP8 HIPK3
PPIEL SNORA14B SEC63 ZNF638 ANKRD46 SCARNA9 HILPDA SNORD86 GEN1 TMEM140 LIMD1 PLPP5 GPCPD1 LRIG2 SELENBP1 RGL4 RFXANK ATG4B RPS28 TFDP1 DHRS12 PCDHB9 LRRC28 DBP STAT4
SLC51A ZNF280D

Gene list: LCLC-103H
disease: carcinoma, large cell (Cell Line Ontology, CLO_0007282)
